Organism: Homo sapiens
Source: Enrichr library Reactome 2022
Set type: genes taking part in a curated pathway
Resource: https://reactome.org/download-data

Genes (21):
APEX1 FEN1 LRIG1 PCNA POLD1 POLD2 POLD3 POLD4 POLE POLE2 POLE3 POLE4 POLG2 POLR1A POLR1B RFC2 RFC3 RFC4 RFC5 RPA3 SLC19A1

Gene list: PCNA-Dependent Long Patch Base Excision Repair R-HSA-5651801
